GO term: pyridoxine 4-dehydrogenase (NADP+) activity
Species: Nakaseomyces glabratus CBS 138
Database: Gene Ontology annotations
Description: Catalysis of the reaction: NADP+ + pyridoxine = H+ + NADPH + pyridoxal.
Identifier: GO:0050236
Synonyms: pyridoxine:NADP 4-dehydrogenase activity
Parent terms: is a alcohol dehydrogenase (NADP+) activity
Aspect: molecular function
Evidence codes: IEA electronic annotation

Genes annotated directly (1):
- CAGL0D04752g: enables, IEA
